microRNA set: neurotransmitter receptor transport postsynaptic membrane to endosome (GO:0098968)
Species: Homo sapiens
Database: miEAA, GO Annotations indirect mature

microRNAs (6):
- hsa-miR-186-5p
- hsa-miR-93-3p
- hsa-miR-766-3p
- hsa-miR-193b-3p
- hsa-miR-296-5p
- hsa-miR-877-3p
